glycoprotein catabolic process
Xenopus tropicalis, Gene Ontology annotations

The chemical reactions and pathways resulting in the breakdown of a glycoprotein, a protein that contains covalently bound glycose (i.e. monosaccharide) residues; the glycose occurs most commonly as oligosaccharide or fairly small polysaccharide but occasionally as monosaccharide.

Identifier: GO:0006516
Synonyms: glycoprotein breakdown; glycoprotein catabolism; glycoprotein degradation
Parent terms: is a glycoprotein metabolic process; is a protein catabolic process; is a carbohydrate derivative catabolic process
Child terms with annotated genes: proteoglycan catabolic process (6); ubiquitin-dependent glycoprotein ERAD pathway (2)
Aspect: biological process
Evidence codes: IBA biological aspect of ancestor; IEA electronic annotation

Genes annotated directly (1):
- ngly1 (N-glycanase 1): acts upstream of or within, IEA | involved in, IBA

Genes annotated directly: involved in, IBA (5):
- manba (mannosidase, beta A, lysosomal)
- fbxo44 (F-box protein 44)
- fbxo27 (F-box protein 27)
- fbxo2 (F-box protein 2)
- nccrp1 (non-specific cytotoxic cell receptor protein 1 homolog)

Further genes annotated to more specific terms (8):
- edem3 (ER degradation enhancer, mannosidase alpha-like 3)
- gns (glucosamine (N-acetyl)-6-sulfatase)
- gusb (glucuronidase beta)
- sgsh (N-sulfoglucosamine sulfohydrolase)
- sulf1 (sulfatase 1)
- edem2 (ER degradation enhancer, mannosidase alpha-like 2)
- glb1l (galactosidase beta 1 like)
- sulf2 (sulfatase 2)
